# RNA polymerase II, core complex

Organism: Mus musculus
Source: Gene Ontology annotations
Aspect: cellular component
Evidence codes: IBA biological aspect of ancestor; IDA direct assay; IEA electronic annotation; ISO sequence orthology; ISS sequence or structural similarity

RNA polymerase II, one of three nuclear DNA-directed RNA polymerases found in all eukaryotes, is a multisubunit complex; typically it produces mRNAs, snoRNAs, and some of the snRNAs. Two large subunits comprise the most conserved portion including the catalytic site and share similarity with other eukaryotic and bacterial multisubunit RNA polymerases. The largest subunit of RNA polymerase II contains an essential carboxyl-terminal domain (CTD) composed of a variable number of heptapeptide repeats (YSPTSPS). The remainder of the complex is composed of smaller subunits (generally ten or more), some of which are also found in RNA polymerases I and III. Although the core is competent to mediate ribonucleic acid synthesis, it requires additional factors to select the appropriate template.

Genes annotated directly (8):
- Polr2m (polymerase (RNA) II (DNA directed) polypeptide M): part of, IBA; IEA; ISO
- Polr2a (polymerase (RNA) II (DNA directed) polypeptide A): part of, ISS; IBA; ISO
- Polr2c (polymerase (RNA) II (DNA directed) polypeptide C): part of, ISS; IBA; ISO
- Polr2k (polymerase (RNA) II (DNA directed) polypeptide K): part of, ISS; IBA; ISO
- Tuft1 (tuftelin 1): part of, IBA
- Myzap (myocardial zonula adherens protein): part of, IBA; ISO
- Polr2f (polymerase (RNA) II (DNA directed) polypeptide F): part of, IEA; ISS; IBA; ISO
- Polr2j (polymerase (RNA) II (DNA directed) polypeptide J): part of, IDA PMID:9099876; IEA; IBA; ISO

Genes annotated directly: part of, ISS; IBA; IEA; ISO (7):
Polr2b, Polr2d, Polr2e, Polr2g, Polr2h, Polr2i, Polr2l

Identifier: GO:0005665
Synonyms: DNA-directed RNA polymerase II, core complex
Parent terms: is a nuclear DNA-directed RNA polymerase complex; part of RNA polymerase II, holoenzyme
